# Medial widening of clavicle

Organism: Homo sapiens
Source: Human Phenotype Ontology gene annotations

Genes with this phenotype in their diseases (1):
- SFRP4 (secreted frizzled related protein 4): Pyle disease (ORPHA:3005, frequent)

Identifier: HP:0006599
Synonyms: Medial widening of clavicles
Parent terms: is a Abnormal clavicle morphology
